Organism: Homo sapiens
Source: miEAA, miRTarBase mature

microRNAs (6):
hsa-miR-93-5p, hsa-miR-17-5p, hsa-miR-106b-5p, hsa-miR-20a-5p, hsa-miR-20b-5p, hsa-miR-519d-3p

microRNA set: RCCD1
